# guanine salvage

Organism: Dictyostelium discoideum
Source: Gene Ontology annotations
Aspect: biological process
Evidence codes: IBA biological aspect of ancestor

Any process that generates guanine, 2-amino-6-hydroxypurine, from derivatives of it without de novo synthesis.

Genes annotated directly (1):
- hprT (hypoxanthine phosphoribosyltransferase): involved in, IBA

Identifier: GO:0006178
Parent terms: is a purine nucleobase salvage; is a guanine biosynthetic process
